absent primary palate
Mus musculus, Mouse Genome Informatics, Mammalian Phenotype annotations of single-gene genotypes

missing the initial portion of the palate formed from the intermaxillary segment

Identifier: MP:0030314
Synonyms: absent primitive palate
Parent terms: is a abnormal primary palate morphology

Genes whose perturbation gives this phenotype (2):
- Disp1 (dispatched RND transporter family member 1): Disp1<tm1Amc>/Disp1<tm1Amc> PMID:15269168; Disp1<icb>/Disp1<tm1Amc> PMID:15269168
- Cdon (cell adhesion associated, oncogene regulated): Cdon<tm1Rsk>/Cdon<tm1Rsk> PMID:12620190; Cdon<tm2Rsk>/Cdon<tm2Rsk> PMID:12620190
